# optic atrophy 3

Organism: Drosophila melanogaster
Source: Alliance of Genome Resources disease annotations
Evidence codes: IEA electronic annotation

An optic atrophy characterized by optic atrophy and cataract that has material basis in heterozygous mutation in the OPA3 gene on chromosome 19q13.32.

Associated genes (3):
- CG13601 (uncharacterized protein): implicated via orthology, IEA based on OPA3 (Hsa)
- CG43999 (uncharacterized protein): implicated via orthology, IEA based on OPA3 (Hsa)
- CG43998 (uncharacterized protein): implicated via orthology, IEA based on OPA3 (Hsa)

Identifier: DOID:0111433
Synonyms: ADOAC; autosomal dominant optic atrophy type 3; OPA3; OPA3, autosomal dominant; optic atrophy 3, autosomal dominant; optic atrophy 3 with cataract
Parent terms: is a autosomal dominant disease; is a cataract; is a Hereditary Optic Atrophies
